Organism: Homo sapiens
Source: Harmonizome dataset Sanger Dependency Map Cancer Cell Line Proteomics
Set type: cell line
Association: gene-cell line associations by differential expression of genes across cell lines
Measurement: protein expression by mass spectrometry

Higher abundance (99):
AAAS, AAMDC, ACBD3, ACBD5, ACOT13, ACSL5, ACTN2, ALDH18A1, ALDH5A1, AP1B1, APOO, ARFIP2, ASPH, ATAD3A, ATAD3B, BAIAP2, BCL2L13, CANT1, CCDC90B, CHP1, CLNS1A, COG5, COMTD1, DCXR, DIAPH3,
EBAG9, EPS8, EPS8L1, FAM3C, FREM3, GCLC, GGH, GINS1, GOLPH3, GSR, HDHD3, HSD17B10, HSPA2, HTATIP2, IDH2, LACTB2, LOC105375028, MACROD1, MAPK15, MND1, MRPL10, MRPL53, NAPRT, NARS2, NR4A2,
NSUN2, NUP54, NYX, PI4KB, PIK3R4, PIN4, POR, PRDX3, PRKDC, PTRH1, PYCR1, QSER1, RAB10, RAB14, RAB2A, RCC1, REPIN1, RMDN1, RNPC3, RNY3P9, RSF1, SCAMP2, SEC23IP, SEC61B, SH3BGRL2,
SLC25A1, SLC2A1, SLC39A4, SLC67A1, SORBS1, SPRYD7, SRP68, SRP72, SRXN1, SYNGR2, TM9SF3, TMED3, TMED4, TMED5, TMEM120A, TMEM41B, TPPP3, TRIP6, TSC2, UBTF, UGDH, USO1, WFS1, ZBTB18

Lower abundance (99):
DGKE TNPO2 RABGGTB LOC105373271 MROH6 PRR14 SPC25 TAB1 LGALS8 MAP7D1 PRTFDC1 NDUFB7 PALS2 SCUBE1 TPBG CA12 CEP57 URI1 VIP NUF2 ZMYM3 MYO7A CLDN6 RUSC1 SUGP2
P4HA2 SCO2 CHIC2 NCK1 APOB PNO1 THOC7 TREX1 THOC1 MICAL1 ARRDC1 RPS19BP1 ARL2BP HYPK EEF2K ERCC6L CHAF1A PTPN23 ZC3H7B POFUT2 KATNB1 TBL1XR1 NPM1 PHLDB2 THOC6
CHST14 LSM14A WIZ BTN3A3 RBBP6 B4GALNT1 NOTCH2 ETV6 OCRL SRRM2 COL18A1 EEIG2 ZNF219 RPS4Y1 POLR3K ABCB8 ATAT1 EIF4G3 USP24 MIOS GEMIN6 KRT33B DHX36 LOC100128898 UBE2E1
ARSB DPH2 IGSF8 LNPEP RARS2 SRA1 MED21 FNTB PXK PURA EXT2 SLC1A5 HNRNPH1 AK4 MDK MOCS2 ABCB1 EHMT2 FAM168A DLGAP4 KNSTRN PPP2R2A TMED8 AKR1B1

Set: NCI-H1435
cell line derived from Non-Small Cell Lung Carcinoma Tumour (Cell Model Passports, SIDM00658)
Link: https://cellmodelpassports.sanger.ac.uk/passports/SIDM00658
